Organism: Homo sapiens
Source: Probes & Drugs

Targets (5):
- GAA (alpha glucosidase): biochemical pActivity 6.8
- LMNA (lamin A/C): biochemical pActivity 5.5
- MAPK1 (mitogen-activated protein kinase 1): biochemical pActivity 4.7
- RORC (RAR related orphan receptor C): biochemical pActivity 4.45
- SKA: biochemical pActivity 5.18

Compound: PD230413
